# Endocardial Fibroelastosis

Organism: Homo sapiens
Source: DisGeNET, all sources
Class: Disease or Syndrome

Score 0.1 to 0.3 (6):
ACTN2 TAFAZZIN CSRP3 GJA5 IDUA SLC22A5

Score below 0.1, mostly text-mined (5):
- BMP7 (bone morphogenetic protein 7)
- ELN (elastin)
- MYH7 (myosin heavy chain 7)
- SSB (small RNA binding exonuclease protection factor La)
- NEBL (nebulette)

UMLS: C0014117
